# cellular response to ionomycin

Organism: Macaca mulatta
Source: Gene Ontology annotations
Aspect: biological process
Evidence codes: IEA electronic annotation

Any process that results in a change in state or activity of a cell (in terms of movement, secretion, enzyme production, gene expression, etc.) as a result of an ionomycin stimulus.

Genes annotated directly (1):
- ZC3H12A (zinc finger CCCH-type containing 12A): involved in, IEA

Identifier: GO:1904637
Parent terms: is a cellular response to ether; is a cellular response to fatty acid; is a response to ionomycin
